Anaerotignum propionicum: curated Gene Ontology annotations
Source: UniProt-GOA
Evidence codes: IDA direct assay

FAD binding (molecular function, GO:0071949)
- acrC (Acryloyl-CoA reductase (NADH)): enables, IDA PMID:12603323

lactoyl-CoA dehydratase activity (molecular function, GO:0018819)
- lcdB (Lactoyl-CoA dehydratase subunit beta): enables, IDA PMID:1597194
- lcdC (Activator of lactoyl-CoA dehydratase): enables, IDA PMID:1597194

oxidoreductase activity, acting on the CH-CH group of donors, NAD or NADP as acceptor (molecular function, GO:0016628)
- acrA (Acryloyl-CoA reductase electron transfer subunit beta): enables, IDA PMID:12603323
- acrC: enables, IDA PMID:12603323

cytoplasm (cellular component, GO:0005737)
- acrA: located in, IDA PMID:12603323
- acrC: located in, IDA PMID:12603323
